# PMC3171751__F3

Organism: Homo sapiens
Source: Harmonizome dataset PFOCR Pathway Figure Associations 2023
Set type: pathway

Altered gene expression during pressure overload hypertrophy (Pathway Figure Optical Character Recognition, )

Genes (25):
- ABCB11 (ATP binding cassette subfamily B member 11)
- ATP2A2 (ATPase sarcoplasmic/endoplasmic reticulum Ca2+ transporting 2)
- BATF (basic leucine zipper ATF-like transcription factor)
- CDC27 (cell division cycle 27)
- CHKA (choline kinase alpha)
- CPB2 (carboxypeptidase B2)
- CRHR2 (corticotropin releasing hormone receptor 2)
- DEDD (death effector domain containing)
- EBI3 (Epstein-Barr virus induced 3)
- FAS (Fas cell surface death receptor)
- GDF15 (growth differentiation factor 15)
- GNAL (G protein subunit alpha L)
- IER3 (immediate early response 3)
- IK (IK cytokine)
- JUN (Jun proto-oncogene, AP-1 transcription factor subunit)
- LPP (LIM domain containing preferred translocation partner in lipoma)
- MAP3K8 (mitogen-activated protein kinase kinase kinase 8)
- MAPK12 (mitogen-activated protein kinase 12)
- MCM4 (minichromosome maintenance complex component 4)
- OXT (oxytocin/neurophysin I prepropeptide)
- PLAG1 (PLAG1 zinc finger)
- STAT3 (signal transducer and activator of transcription 3)
- TAF4B (TATA-box binding protein associated factor 4b)
- VAMP4 (vesicle associated membrane protein 4)
- VRK1 (VRK serine/threonine kinase 1)

Study: PMC3171751
Link: https://pfocr.wikipathways.org/figures/PMC3171751__F3.html
